acetylcholine biosynthetic process
Canis lupus familiaris, Gene Ontology annotations

The chemical reactions and pathways resulting in the formation of acetylcholine, the acetic acid ester of the organic base choline.

Identifier: GO:0008292
Synonyms: acetylcholine anabolism; acetylcholine biosynthesis; acetylcholine formation; acetylcholine synthesis
Parent terms: is a acetylcholine metabolic process; is a biosynthetic process
Aspect: biological process
Evidence codes: IBA biological aspect of ancestor; IEA electronic annotation

Genes annotated directly (2):
- CHAT (choline O-acetyltransferase): involved in, IBA; IEA
- SLC5A7 (solute carrier family 5 member 7): involved in, IBA; IEA
